Organism: Mus musculus
Source: MSigDB 2026.2.Mm, Mammalian Phenotype Ontology

Members (39):
Alx1, Arid5b, Arl6, Asap1, Brd4, Cdon, Col2a1, Crebbp, Crkl, Dlg1, Dlx5, Dlx6, Eya1, Fbln1, Fgf9, Fgfr3, Gas1, Hras, Ifitm5, Ift140, Memo1, Msx1, Nabp2, Nedd4, Phex,
Prickle1, Rogdi, Satb2, Schip1, Sp8, Tcof1, Tfap2a, Tiparp, Tmem107, Vax1, Wdr19, Zeb1, Zic3, Zic5

Gene list: MP_ABNORMAL_PREMAXILLA_MORPHOLOGY
any structural anomaly of the anterior and inner portion of the maxilla
Exact source: MP:0002820
